500 genes down-regulated by SARS-CoV-2 in human H1299 cells at 4h from GSE148729 untreated
Homo sapiens, Enrichr library COVID-19 Related Gene Sets 2021

Study: GSE148729
Set type: gene sets from coronavirus studies: infection signatures, host interactors and screen hits
Resource: https://maayanlab.cloud/covid19/

Genes (482):
HAMP, SOX12, WNT5B, HNRNPH1, EPG5, ZNF117, DNAJB9, ATM, MXD4, CDCA3, UTRN, TMEM123, MPHOSPH9, MYSM1, ZNF292, BET1, USP49, PDE3B, MUS81, UBALD2, GPAT2, KCNN4, CYTH2, PPP6R2, AP1G2,
VPS52, MLLT10, INTS3, HJURP, PRSS53, CKS2, TP53TG3F, USP24, NBR1, TARDBP, SUGP2, FOXN3, ABCD4, CREBRF, ELF2, MNT, CKAP5, AKAP9, NMT2, BUB1B, TEPSIN, DYNC2H1, GPANK1, DPY19L3, E2F2,
NPIPA2, HIVEP1, ABTB1, MAN2C1, SGO2, STC2, MAMDC4, PCMTD1, SMAD6, HMGB2, ZNF367, TEAD1, FANCE, CHTF18, COPS4, CITED2, DPY19L4, LPIN1, ISYNA1, PFAS, LDLR, COG8, GEMIN8, GARNL3, SLC25A40,
STAG3, RMND5A, CCNF, GPT2, ASPM, FRA10AC1, SLC7A11, SPG11, HERPUD1, FAM114A2, HERC4, AGPAT4, IVNS1ABP, PSAT1, ANKRD1, ARL6IP6, SIN3A, GABARAP, IGF1R, LMLN, CCNG2, NEK7, KDM3B, PIF1, MUTYH,
ROR1, WDR90, DCAF4, IQGAP3, TBC1D17, RB1CC1, NRBP2, SLC25A36, ANLN, ECT2, KPNA2, LMBR1L, TMCO6, FASTK, GDF1, ZNF692, HINFP, HYLS1, DERL3, TNS3, HSPA8, PMS1, HSPG2, ARL6IP1, PFKL,
DNAJB6, AKAP6, KLHL24, SLC52A1, TM4SF18, SLC30A6, UACA, SLC22A15, WEE1, LRRC14, GSTCD, USP19, HBP1, MBTD1, KLF11, PRKD1, CEP41, ACACA, VPS50, VPS13A, NPIPA5, HEATR1, NADK2, BMF, CARD8,
ARHGEF17, LAMB2, PLCB4, XPO1, S100PBP, ATP8B3, GTPBP2, NBEAL2, CDK10, CEP76, FASN, CAD, NLN, SMAD3, AKR7A2, CDRT4, MXD3, CLK1, ACOXL, PTPN13, DOCK5, ID1, PLAC8, LRRK1, ARHGAP4,
ZFC3H1, ZNF839, EMC2, TRIO, GRAMD4, LSS, LRRC75A, RMI2, POC1A, HP1BP3, PKD1, PTGES3, RXRB, UHRF2, MIB1, EFHC1, DDX11, RIDA, MAGI1, SLC26A6, KAT7, DNAH7, MACF1, MAVS, GTF2I,
FAM161A, CPNE7, SETD6, TFPI, AAAS, SLC6A9, USP33, ACADVL, KLF9, ATF7IP, LZTFL1, DDX17, TICRR, AGO4, DENND3, BROX, ANAPC1, STK11, CRB1, ATXN3, JMJD7-PLA2G4B, STEAP2, TOP2A, CDKN1B, TTK,
BTG1, FBXL8, CDK6, ING4, RAB5B, EIF4A2, PXK, PM20D2, ZDHHC23, UTP14C, ADCY4, POTEF, XRCC4, RUMY2, HLTF, DCDC1, GDPD3, ACADM, ANAPC7, GPX8, AGAP4, HOXB3, UBE2B, CDC25B, TRIM59,
MROH6, TXNRD1, PTGIS, CRIM1, KIF14, ORC2, EME2, R3HDM2, PIKFYVE, FGF23, MEIOC, ACVR2B, PAWR, MIS18BP1, CALM2, AGO1, AASDHPPT, FDFT1, TREX1, CHD2, PDCD4, ZNF781, PDE4A, EIF4B, OSBPL7,
WDR62, LTBP4, TBC1D25, CGGBP1, CCDC18, GIGYF1, GOLGA8A, ARHGEF28, GNE, WRN, ODF2L, ACTL6A, DPYSL2, CKAP2, ATCAY, PARPBP, RHPN1, PPIL2, RNF38, TSPAN5, WDR27, INSIG1, SEC14L1, TFAP4, TJP1,
PLD1, FDPS, RBL2, RUMY4, ADGRG6, ATXN3L, CCNT2, G2E3, FANCD2, SPPL2B, NKTR, GSDMB, CBS, SLC4A8, EXPH5, PUDP, SUDS3, TIPARP, GAA, NUDT13, DARS2, ZCCHC7, CNOT6, LRRC37A, FCHO1,
OGT, PCED1A, ARL17A, PIK3CB, ITPR2, STX7, DYNLL1, MED12, TPCN1, CDK19, KLHL17, PARP3, C5, SCD, TPTE, DOK3, NPIPA1, DST, ZNF844, ENOSF1, KMT5C, ESPL1, PPAN-P2RY11, HSF4, TUBGCP6,
ARID4A, SPIRE2, ZNF667, PRKDC, GABBR1, DYNC1I2, PIM1, GMCL1, FAM9C, AASS, CALCOCO1, ANKRD27, GOLGA8B, JMY, RHOT2, TMEM230, ABCC10, FCGBP, KIF20A, WIPI2, SRP9, CTC1, TMLHE, ZNF300, CYP1B1,
UBN2, SGSM2, ZNF395, D2HGDH, CKAP2L, KIAA1549L, ASNS, RNF44, ERAP1, AKT3, CTDSP2, XRN1, ZFAND1, NCAPD2, BRD3, SREBF2, PABPC1L, YBX2, DEPDC1, TMEFF2, STMN1, ATG16L2, TROAP, HMMR, CIT,
CYTH3, TDRD12, TXLNG, TMBIM4, SLIT3, MCU, SLC29A1, PAFAH2, PCLO, FMNL2, CDK5RAP3, PCDHGA3, KNTC1, PILRB, HAUS7, LAMA5, NATD1, HYPK, ZNF334, UBR2, PAN2, FZD7, CTSV, SLC4A7, VPS4B,
KLHL12, GUCA1B, METTL15, LOC102724594, CCDC77, SPG7, CTBS, MIEF2, ZNF33B, ANKZF1, EIF2AK1, PNRC1, SDHD, CDKN2C, STK38, CCNL2, ASF1A, COX7A2L, ATF6B, BIVM-ERCC5, SMC4, TMEM126B, ZFYVE1, PTCH1, NEIL1,
CENPF, AXL, FOXD4L5, RAD52, CAV1, WDR19, RNF213, QTGAL, LY6G5B, ID2, CFAP44, BRD8, ZNF740, SLC38A9, CD164, CEP152, TAF1D, CENPT, BCAS3, CAV2, PIEZO1, GPBP1L1, IPMK, PRR5-ARHGAP8, SLC38A2,
GPT, LENG8, NEMP1, N4BP2L2, RABGGTB, KCNQ5, ZIC2
